MP:0002882 abnormal neuron morphology
Mus musculus, Enrichr library MGI Mammalian Phenotype 2017

Set type: genes associated with a phenotype

Genes (90):
- Mecp2 (methyl CpG binding protein 2)
- Chrng (cholinergic receptor, nicotinic, gamma polypeptide)
- Arsg (arylsulfatase G)
- Nhlh2 (nescient helix loop helix 2)
- Tor1a (torsin family 1, member A (torsin A))
- Wasf1 (WASP family, member 1)
- Nr2f1 (nuclear receptor subfamily 2, group F, member 1)
- Prkn (parkin RBR E3 ubiquitin protein ligase)
- Naglu (alpha-N-acetylglucosaminidase (Sanfilippo disease IIIB))
- Fgf2 (fibroblast growth factor 2)
- Ppargc1a (peroxisome proliferative activated receptor, gamma, coactivator 1 alpha)
- Cp (ceruloplasmin)
- Sort1 (sortilin 1)
- Nedd4 (neural precursor cell expressed, developmentally down-regulated 4)
- Glb1 (galactosidase, beta 1)
- Scarb2 (scavenger receptor class B, member 2)
- Braf (B-Raf proto-oncogene, serine/threonine kinase)
- Apoe (apolipoprotein E)
- Pmp22 (peripheral myelin protein 22)
- Plxnc1 (plexin C1)
- Ctnna2 (catenin alpha 2)
- Nos3 (nitric oxide synthase 3, endothelial cell)
- Als2 (alsin Rho guanine nucleotide exchange factor)
- Dnm1 (dynamin 1)
- Npc1 (NPC intracellular cholesterol transporter 1)
- Vcp (valosin containing protein)
- Idua (iduronidase, alpha-L)
- Htt (huntingtin)
- Cadps (Ca2+-dependent secretion activator)
- Ids (iduronate 2-sulfatase)
- Dst (dystonin)
- Slc17a5 (solute carrier family 17 (anion/sugar transporter), member 5)
- Frmpd4 (FERM and PDZ domain containing 4)
- Hprt1 (hypoxanthine phosphoribosyltransferase 1)
- Islr2 (immunoglobulin superfamily containing leucine-rich repeat 2)
- Ngfr (nerve growth factor receptor (TNFR superfamily, member 16))
- Kcnd2 (potassium voltage-gated channel, Shal-related family, member 2)
- Clcn6 (chloride channel, voltage-sensitive 6)
- Nckipsd (NCK interacting protein with SH3 domain)
- Syn2 (synapsin II)
- Apaf1 (apoptotic peptidase activating factor 1)
- Arsa (arylsulfatase A)
- Ret (ret proto-oncogene)
- App (amyloid beta precursor protein)
- En1 (engrailed 1)
- Mpz (myelin protein zero)
- Mrgprd (MAS-related GPR, member D)
- Tuba1a (tubulin, alpha 1A)
- Lmnb1 (lamin B1)
- Hexb (hexosaminidase B)
- Prokr2 (prokineticin receptor 2)
- Ppp1r9b (protein phosphatase 1, regulatory subunit 9B)
- Ndufs4 (NADH:ubiquinone oxidoreductase core subunit S4)
- Magi2 (membrane associated guanylate kinase, WW and PDZ domain containing 2)
- Tyrobp (TYRO protein tyrosine kinase binding protein)
- Cd81 (CD81 antigen)
- Akt3 (Akt serine/threonine kinase 3)
- Drd1 (dopamine receptor D1)
- Pikfyve (phosphoinositide kinase, FYVE type zinc finger containing)
- Atp13a2 (ATPase type 13A2)
- Cacna2d2 (calcium channel, voltage-dependent, alpha 2/delta subunit 2)
- L1cam (L1 cell adhesion molecule)
- Atrn (attractin)
- Mbp (myelin basic protein)
- Hexa (hexosaminidase A)
- Lmx1b (LIM homeobox transcription factor 1 beta)
- Arhgef9 (CDC42 guanine nucleotide exchange factor 9)
- Neu1 (neuraminidase 1)
- Dclk1 (doublecortin-like kinase 1)
- Or8a1 (olfactory receptor family 8 subfamily A member 1)
- Il6 (interleukin 6)
- Klk6 (kallikrein related-peptidase 6)
- Bdnf (brain derived neurotrophic factor)
- Npas4 (neuronal PAS domain protein 4)
- Ltn1 (listerin E3 ubiquitin protein ligase 1)
- Nefm (neurofilament, medium polypeptide)
- Basp1 (brain abundant, membrane attached signal protein 1)
- Adam22 (a disintegrin and metallopeptidase domain 22)
- Psap (prosaposin)
- Aadat (aminoadipate aminotransferase)
- Arhgap33 (Rho GTPase activating protein 33)
- Cacna1a (calcium channel, voltage-dependent, P/Q type, alpha 1A subunit)
- Nmnat2 (nicotinamide nucleotide adenylyltransferase 2)
- Egln3 (egl-9 family hypoxia-inducible factor 3)
- Afg3l2 (AFG3-like AAA ATPase 2)
- Clcn7 (chloride channel, voltage-sensitive 7)
- Trak1 (trafficking protein, kinesin binding 1)
- Man2b1 (mannosidase 2, alpha B1)
- Slc6a15 (solute carrier family 6 (neurotransmitter transporter), member 15)
- Camk2a (calcium/calmodulin-dependent protein kinase II alpha)
